Compound: irinotecan
Species: Homo sapiens
Database: Probes & Drugs

Targets (21):
- ACHE (acetylcholinesterase (Yt blood group)): biochemical pActivity 7.3; cellular pActivity 5.74
- ADRA2C (adrenoceptor alpha 2C): cellular pActivity 5.92
- ALDH1A1 (aldehyde dehydrogenase 1 family member A1): biochemical pActivity 4.5
- CHRM4 (cholinergic receptor muscarinic 4): cellular pActivity 6.24
- CYP3A4 (cytochrome P450 family 3 subfamily A member 4): biochemical pActivity 4.62
- GAA (alpha glucosidase): biochemical pActivity 4.45
- GLA (galactosidase alpha): biochemical pActivity 4.5
- HPGD (15-hydroxyprostaglandin dehydrogenase): biochemical pActivity 4.55
- HSD17B10 (hydroxysteroid 17-beta dehydrogenase 10): biochemical pActivity 4.6
- KDM4E (lysine demethylase 4E): biochemical pActivity 4.6
- LMNA (lamin A/C): biochemical pActivity 5.5
- MMP1 (matrix metallopeptidase 1): biochemical pActivity 5.22
- NCOA3 (nuclear receptor coactivator 3): cellular pActivity 5.88
- PAX8 (paired box 8): cellular pActivity 6.07
- SLC22A1 (solute carrier family 22 member 1): cellular pActivity 4.68
- SLC22A2 (solute carrier family 22 member 2): cellular pActivity 5.57
- SLC22A3 (solute carrier family 22 member 3): cellular pActivity 4.13
- SLC47A1 (solute carrier family 47 member 1): cellular pActivity 5.37
- SLC47A2 (solute carrier family 47 member 2): cellular pActivity 4.61
- TOP1 (DNA topoisomerase I): inhibitor; drug target
- TOP1MT (DNA topoisomerase I mitochondrial): inhibitor
